Organism: Gallus gallus
Source: Gene Ontology annotations
Aspect: cellular component
Evidence codes: IEA electronic annotation

Genes annotated directly (1):
- JCHAIN (joining chain of multimeric IgA and IgM): part of, IEA

GO term: secretory dimeric IgA immunoglobulin complex
A dimeric form of secretory IgA immunoglobulin complex.
Identifier: GO:0071752
Synonyms: secretory dimeric IgA antibody
Parent terms: is a dimeric IgA immunoglobulin complex; is a secretory IgA immunoglobulin complex
